# PMID19364658C33

Organism: Homo sapiens
Source: Probes & Drugs

Targets (17):
- PRKAR2A (protein kinase cAMP-dependent type II regulatory subunit alpha): inhibitor; biochemical pActivity 6.57
- PRKACA (protein kinase cAMP-activated catalytic subunit alpha): inhibitor; biochemical pActivity 6.57
- CSNK1G1 (casein kinase 1 gamma 1): inhibitor; biochemical pActivity 6.8
- PRKACG (protein kinase cAMP-activated catalytic subunit gamma): inhibitor; biochemical pActivity 6.57
- CHEK1 (checkpoint kinase 1): inhibitor; biochemical pActivity 7.05
- PRKAR1A (protein kinase cAMP-dependent type I regulatory subunit alpha): inhibitor; biochemical pActivity 6.57
- PRKAR2B (protein kinase cAMP-dependent type II regulatory subunit beta): inhibitor; biochemical pActivity 6.57
- AURKB (aurora kinase B): biochemical pActivity 5.85
- PRKCA (protein kinase C alpha): biochemical pActivity 4.47
- CYP2C9 (cytochrome P450 family 2 subfamily C member 9): biochemical pActivity 5.19
- PRKAR1B (protein kinase cAMP-dependent type I regulatory subunit beta): inhibitor; biochemical pActivity 6.57
- PDGFRA (platelet derived growth factor receptor alpha): biochemical pActivity 4.96
- MAPK1 (mitogen-activated protein kinase 1): biochemical pActivity 5.38
- ROCK1 (Rho associated coiled-coil containing protein kinase 1): inhibitor; biochemical pActivity 7.22
- RPS6KA1 (ribosomal protein S6 kinase A1): inhibitor; biochemical pActivity 6.54
- MAPKAPK2 (MAPK activated protein kinase 2): inhibitor; biochemical pActivity 6.41
- PRKACB (protein kinase cAMP-activated catalytic subunit beta): inhibitor; biochemical pActivity 6.57
